# BMS-223131

Organism: Homo sapiens
Source: Probes & Drugs

Targets (6):
- CYP1A2 (cytochrome P450 family 1 subfamily A member 2): biochemical pActivity 4.52
- CYP2C19 (cytochrome P450 family 2 subfamily C member 19): biochemical pActivity 5.28
- CYP2C9 (cytochrome P450 family 2 subfamily C member 9): biochemical pActivity 5.77
- CYP2D6 (cytochrome P450 family 2 subfamily D member 6 (gene/pseudogene)): biochemical pActivity 4.46
- CYP3A4 (cytochrome P450 family 3 subfamily A member 4): biochemical pActivity 5.09
- KCNMA1 (potassium calcium-activated channel subfamily M alpha 1): activator; drug target
